Organism: Homo sapiens
Source: Orphanet rare diseases and associated genes

Associated genes (3):
- ATF1 (activating transcription factor 1): part of a fusion gene, PMID:19561568
- CREB1 (cAMP responsive element binding protein 1): part of a fusion gene, PMID:19561568
- EWSR1 (EWS RNA binding protein 1): part of a fusion gene, PMID:19561568

Disease: Melanoma of soft tissue
A rare soft tissue tumor characterized by a slowly growing mass typically involving tendons and aponeuroses of the extremities, composed of polygonal or spindle-shaped cells with melanocytic differentiation. The tumor typically affects young adults, who often present with pain or tenderness at the tumor site. Prognosis is poor with high recurrence rates and frequent metastasis, especially to lymph nodes, lung, and bones.
Identifier: ORPHA:97338
Parent terms: is a Rare soft tissue tumor
